lateral ganglionic eminence cell proliferation
Rattus norvegicus, Gene Ontology annotations

The multiplication or reproduction of lateral ganglionic eminence cells, resulting in the expansion of the cell population.

Identifier: GO:0022018
Parent terms: is a subpallium cell proliferation in forebrain
Child terms with annotated genes: dorsal lateral ganglionic eminence cell proliferation (1)
Aspect: biological process
Evidence codes: ISO sequence orthology

Genes annotated directly (1):
- Gli3 (GLI family zinc finger 3): acts upstream of or within, ISO

Further genes annotated to more specific terms (1):
- Gabrb3 (gamma-aminobutyric acid type A receptor subunit beta 3)
